Disease: Diamond-Blackfan anemia 19
Species: Homo sapiens
Database: GenCC gene-disease validity submissions
Identifier: MONDO:0032669

Genes (1):
- RPL35 (ribosomal protein L35): limited (unknown, Labcorp Genetics (formerly Invitae)) PMID:28280134 PMID:31855845; limited (autosomal dominant, PanelApp Australia) PMID:28280134
